protruding vulva (part 1 of 2)
Caenorhabditis elegans, WormBase phenotype annotations

Animals undergo incomplete vulval morphogenesis, resulting in the formation of a single protrusion at the site of the vulva.

Identifier: WBPhenotype:0000697
Parent terms: is a vulva morphology variant

Genes whose perturbation gives this phenotype (817):
- icd-1: (RNAi) WBPaper00024497; (RNAi) WBPaper00031019
- mig-6: (RNAi) WBPaper00005654; (RNAi) WBPaper00024497
- smg-2: (allele) WBPaper00000922; (RNAi) WBPaper00029258
- taf-12: (RNAi) WBPaper00029258
- E02D9.1: (RNAi) WBPaper00006395
- pvl-5: (allele) WBPaper00004408
- mab-8: (allele) WB:WBVar00143860
- mog-7: (RNAi) WBPaper00024497; (RNAi) WBPaper00029258
- gtnt-39: (RNAi) WBPaper00029258
- mett-10: (allele) WBPaper00034719
- rpl-31: (RNAi) WBPaper00024497
- H32C10.1: (RNAi) WBPaper00025054
- Y24D9A.10: (RNAi) WBPaper00005654
- anr-45: (RNAi) WBPaper00003554
- F57B9.8: (RNAi) WBPaper00024497; (RNAi) WBPaper00036429
- cgh-1: (RNAi) WBPaper00005654; (RNAi) WBPaper00031057
- rnp-7: (RNAi) WBPaper00024497
- csn-1: (RNAi) WBPaper00029258
- inx-12: (RNAi) WBPaper00006395
- stu-10: (allele) WBPaper00003120
- stu-15: (allele) WBPaper00003120
- anr-11: (RNAi) WBPaper00006395
- npp-4: (RNAi) WBPaper00006395
- trm-61A: (RNAi) WBPaper00006395
- let-335: (allele) WBPaper00001474
- fnta-1: (RNAi) WBPaper00005654; (RNAi) WBPaper00006395; (RNAi) WBPaper00029258
- let-60: (RNAi) WBPaper00029258; (RNAi) WBPaper00046120
- C06A5.3: (RNAi) WBPaper00006395
- rbm-39: (RNAi) WBPaper00006395; (RNAi) WBPaper00029258
- npp-9: (RNAi) WBPaper00005654; (RNAi) WBPaper00024497; (RNAi) WBPaper00032033
- cdc-6 (Cell division control protein): (RNAi) WBPaper00029258
- isw-1: (RNAi) WBPaper00006395; (RNAi) WBPaper00029258; (RNAi) WBPaper00031057
- lin-54: (allele) WB:WBVar00249954; (RNAi) WBPaper00006395; (RNAi) WBPaper00025054
- orc-3 (ORC_WH_C domain-containing protein): (RNAi) WBPaper00004769
- sptf-3: (allele) WBPaper00040151; (RNAi) WBPaper00006395
- utp-14: (RNAi) WBPaper00006395; (RNAi) WBPaper00024497
- ruvb-1: (RNAi) WBPaper00005654; (RNAi) WBPaper00031057
- prp-9: (RNAi) WBPaper00005654
- dnsn-1: (RNAi) WBPaper00029258
- ZK632.2: (RNAi) WBPaper00005654; (RNAi) WBPaper00006395
- bar-1: (allele) WBPaper00004408; (allele) WBPaper00026603; (allele) WB:WBVar00089205; 22 more
- cdc-37: (RNAi) WBPaper00006395; (RNAi) WBPaper00029258
- penr-1: (RNAi) WBPaper00005599
- snu-66: (RNAi) WBPaper00029258
- rbm-34: (RNAi) WBPaper00029258
- nmy-2: (RNAi) WBPaper00006395
- sem-4: (allele) WBPaper00004408
- eas-1: (RNAi) WBPaper00029258
- K07F5.14: (RNAi) WBPaper00006395
- adss-1: (RNAi) WBPaper00004651; (RNAi) WBPaper00005654; (RNAi) WBPaper00006395
- kle-2: (allele) WBPaper00032450; (allele) WB:WBVar00250792; (RNAi) WBPaper00005654; 1 more
- sftb-1: (allele) WBPaper00058725; (RNAi) WBPaper00005654
- F25H8.2: (RNAi) WBPaper00006395
- rpsa-1: (RNAi) WBPaper00005654
- C37A2.t1: (allele) WBPaper00038281
- Y47G6A.9: (RNAi) WBPaper00006395
- T27C4.7: (RNAi) WBPaper00029258
- nap-1: (RNAi) WBPaper00006395
- pro-1: (RNAi) WBPaper00006484
- icd-2: (RNAi) WBPaper00006395; (RNAi) WBPaper00024497
- pitr-1: (RNAi) WBPaper00004651; (RNAi) WBPaper00006395
- lin-42: (RNAi) WBPaper00006395
- dmd-5 (Doublesex- and mab-3-related transcription factor dmd-5): (RNAi) WBPaper00006395
- let-381: (RNAi) WBPaper00006395
- epi-1: (RNAi) WBPaper00032026
- lin-61: (allele) WBPaper00053212
- sor-1: (RNAi) WBPaper00027128
- cdt-2: (RNAi) WBPaper00006395; (RNAi) WBPaper00029258
- leo-1 (RNA polymerase-associated protein LEO1): (RNAi) WBPaper00029258
- smc-3 (Structural maintenance of chromosomes protein 3): (RNAi) WBPaper00006395; (RNAi) WBPaper00024497
- his-50: (RNAi) WBPaper00006395
- evl-14: (RNAi) WBPaper00004651; (RNAi) WBPaper00006395
- tat-5: (allele) WBPaper00032450; (RNAi) WBPaper00006395
- B0207.6 (GPN-loop GTPase 2): (RNAi) WBPaper00006395
- spd-1: (allele) WBPaper00003120; (RNAi) WBPaper00006395
- cdk-2: (RNAi) WBPaper00003554
- col-48: (RNAi) WBPaper00029258
- dlc-1: (RNAi) WBPaper00006395
- lin-1: (RNAi) WBPaper00006395
- F37B12.1: (RNAi) WBPaper00005654
- aco-2: (RNAi) WBPaper00005654
- K12H4.3: (RNAi) WBPaper00024497
- unc-77 (Sodium leak channel NALCN): (allele) WB:WBVar00143348
- Y43F4B.12: (RNAi) WBPaper00029258
- lit-1: (allele) WBPaper00024491; (RNAi) WBPaper00024497; (RNAi) WBPaper00040190; 1 more
- dpy-26: (allele) WB:WBVar00089317
- pfd-6: (RNAi) WBPaper00006395
- srpa-68: (RNAi) WBPaper00024497
- act-5: (RNAi) WBPaper00024320
- orc-1: (RNAi) WBPaper00029258
- D2096.14: (RNAi) WBPaper00006395
- utx-1 (JmjC domain-containing protein): (RNAi) WBPaper00006395
- F01G4.6: (RNAi) WBPaper00024497
- zyg-11: (RNAi) WBPaper00005654
- kin-3: (RNAi) WBPaper00027106
- top-1: (RNAi) WBPaper00040927
- sec-10: (RNAi) WBPaper00029258
- mec-7: (RNAi) WBPaper00029258
- R02F2.7: (RNAi) WBPaper00029258
- rpb-5: (RNAi) WBPaper00024497
- dcr-1: (RNAi) WBPaper00024573; (RNAi) WBPaper00031057; (RNAi) WBPaper00004923; 1 more
- sfa-1: (RNAi) WBPaper00029258
- src-2: (RNAi) WBPaper00029258
- cash-1: (RNAi) WBPaper00025054; (RNAi) WBPaper00029258
- prp-21: (RNAi) WBPaper00005654; (RNAi) WBPaper00024497; (RNAi) WBPaper00029258
- tin-9.1 (Mitochondrial import inner membrane translocase subunit Tim9): (RNAi) WBPaper00024877
- C03A7.2: (RNAi) WBPaper00006395
- kbp-1: (RNAi) WBPaper00029258
- mab-12: (allele) WB:WBVar00144606
- ced-10: (RNAi) WBPaper00029258
- egl-18: (allele) WBPaper00004408; (allele) WBPaper00005609; (RNAi) WBPaper00029258; 1 more
- trd-1: (RNAi) WBPaper00004651
- bub-1: (allele) WBPaper00033465; (RNAi) WBPaper00004402; (RNAi) WBPaper00024497
- rfp-1: (RNAi) WBPaper00006395; (RNAi) WBPaper00029258
- larp-1: (RNAi) WBPaper00029258
- 21ur-12960: (allele) WB:WBVar00250506
- T01H3.2: (RNAi) WBPaper00029258
- rpl-7A: (RNAi) WBPaper00005654
- gei-17: (RNAi) WBPaper00004402; (RNAi) WBPaper00006395
- spk-1: (RNAi) WBPaper00024497
- ddx-10: (RNAi) WBPaper00029258
- phkg-1 (Protein kinase domain-containing protein;phosphorylase kinase): (RNAi) WBPaper00031057
- rbx-1: (RNAi) WBPaper00024497; (RNAi) WBPaper00029258
- cap-2: (RNAi) WBPaper00029258
- cdl-1: (RNAi) WBPaper00024497; (RNAi) WBPaper00005142
- tni-3: (RNAi) WBPaper00025009
- rpl-23A.2: (RNAi) WBPaper00006395
- F55A8.7: (allele) WBPaper00004408; (allele) WBPaper00005609
- clec-171: (RNAi) WBPaper00029258
- kbp-3: (RNAi) WBPaper00005654
- ddx-23: (RNAi) WBPaper00029258
- gex-2: (allele) WBPaper00032090; (allele) WBPaper00032907; (RNAi) WBPaper00006395; 1 more
- ceh-91: (RNAi) WBPaper00024497
- algn-8: (RNAi) WBPaper00029258
- ubc-12: (RNAi) WBPaper00006395
- popl-4: (RNAi) WBPaper00006395
- aakg-5: (RNAi) WBPaper00006395
- ddx-15: (RNAi) WBPaper00029258
- R06B9.7: (allele) WBPaper00002870; (allele) WBPaper00004408
- evl-20: (RNAi) WBPaper00006395
- cpar-1: (RNAi) WBPaper00006395; (RNAi) WBPaper00029258
- gtf-2H4: (RNAi) WBPaper00024497
- pvl-6: (allele) WBPaper00004408
- npp-2: (RNAi) WBPaper00006395
- ben-1: (RNAi) WBPaper00029258
- bec-1: (RNAi) WBPaper00006395; (RNAi) WBPaper00026705
- mrpl-37: (RNAi) WBPaper00029258
- Y71F9AM.7: (RNAi) WBPaper00004402
- prp-31: (RNAi) WBPaper00029258
- dcaf-13: (RNAi) WBPaper00024497
- erp-44.1: (RNAi) WBPaper00006395
- syf-2: (RNAi) WBPaper00024497; (RNAi) WBPaper00029258
- Y62E10A.23: (RNAi) WBPaper00006395
- ntl-3: (RNAi) WBPaper00029258
- lin-31: (RNAi) WBPaper00024497
- uri-1: (RNAi) WBPaper00004402; (RNAi) WBPaper00006395
- cec-7: (RNAi) WBPaper00026615
- K07C5.12: (RNAi) WBPaper00024497
- vrk-1: (RNAi) WBPaper00035100
- rsp-2 (putative splicing factor, arginine/serine-rich 2): (RNAi) WBPaper00004261
- abce-1: (RNAi) WBPaper00029258
- csn-5: (RNAi) WBPaper00029258
- par-1 (Serine/threonine-protein kinase par-1): (RNAi) WBPaper00006395; (RNAi) WBPaper00005653
- gon-1: (RNAi) WBPaper00005654; (RNAi) WBPaper00006395
- F57B10.8: (RNAi) WBPaper00029258
- mdt-9: (RNAi) WBPaper00006395
- mgrn-1 (RING-type E3 ubiquitin transferase): (RNAi) WBPaper00006395
- rpc-25: (RNAi) WBPaper00005654
- stu-8: (allele) WBPaper00003120
- fbf-2: (RNAi) WBPaper00029258
- ran-3: (RNAi) WBPaper00024497
- nath-10: (RNAi) WBPaper00024497
- C06E4.6: (RNAi) WBPaper00024497; (RNAi) WBPaper00029258
- san-1: (RNAi) WBPaper00029258
- tat-4: (RNAi) WBPaper00029258
- cul-4 (Cullin-4): (RNAi) WBPaper00006395
- ndc-80: (RNAi) WBPaper00005654
- moc-3: (RNAi) WBPaper00025054
- gsa-1: (RNAi) WBPaper00006395
- mat-1: (RNAi) WBPaper00029258
- mrg-1 (Mortality factor related protein 1): (RNAi) WBPaper00026615
- rpoa-2: (RNAi) WBPaper00024497
- M03F4.6 (EB domain-containing protein): (RNAi) WBPaper00006395
- crn-1: (RNAi) WBPaper00006395; (RNAi) WBPaper00035325
- skr-17: (RNAi) WBPaper00029258
- sox-2: (RNAi) WBPaper00029258
- mfap-1: (RNAi) WBPaper00029258
- anr-53: (RNAi) WBPaper00005654
- sams-3: (RNAi) WBPaper00006395; (RNAi) WBPaper00029258
- skr-2: (RNAi) WBPaper00004402; (RNAi) WBPaper00029258
- tbg-1: (RNAi) WBPaper00024497
- lmn-1: (RNAi) WBPaper00029258
- mdt-22: (RNAi) WBPaper00006395
- Y48G1C.8: (RNAi) WBPaper00004402; (RNAi) WBPaper00006395; (RNAi) WBPaper00026635
- kin-10: (RNAi) WBPaper00004402; (RNAi) WBPaper00024497; (RNAi) WBPaper00027106; 2 more
- lin-18: (allele) WBPaper00024693
- sem-5: (RNAi) WBPaper00005654; (RNAi) WBPaper00006395; (RNAi) WBPaper00046120
- trr-1: (RNAi) WBPaper00004651; (RNAi) WBPaper00006395
- orc-4 (ORC (Origin Recognition Complex) subunit): (RNAi) WBPaper00006395
- eat-20: (RNAi) WBPaper00025054
- D2045.9: (RNAi) WBPaper00006395
- dscc-1: (RNAi) WBPaper00035325
- dig-1: (RNAi) WBPaper00006395
- riok-1: (RNAi) WBPaper00029258
- ldb-1: (RNAi) WBPaper00006395; (RNAi) WBPaper00029258
- iff-2: (RNAi) WBPaper00024497
- ZK686.3: (RNAi) WBPaper00029258
- sex-1: (RNAi) WBPaper00029258
- csnk-1: (RNAi) WBPaper00006395
- smz-2: (RNAi) WBPaper00004402
- F33D11.10: (RNAi) WBPaper00029258
- cdk-1: (RNAi) WBPaper00024497
- sft-4: (RNAi) WBPaper00029258
- clsp-1: (allele) WB:WBVar00250461; (RNAi) WBPaper00029258
- smc-4: (allele) WBPaper00032450; (RNAi) WBPaper00005654
- nol-58 (Nop domain-containing protein): (RNAi) WBPaper00005599; (RNAi) WBPaper00024497; (RNAi) WBPaper00031019
- his-72: (RNAi) WBPaper00029258
- cct-6: (RNAi) WBPaper00005654
- rnr-2: (RNAi) WBPaper00005654; (RNAi) WBPaper00032112
- gsto-1: (RNAi) WBPaper00006395
- ncbp-1: (RNAi) WBPaper00024497; (RNAi) WBPaper00029258
- snpc-3.4: (RNAi) WBPaper00005654; (RNAi) WBPaper00006395; (RNAi) WBPaper00029258
- clec-1: (RNAi) WBPaper00029258
- gogo-1: (RNAi) WBPaper00029258
- mir-1832.1: (RNAi) WBPaper00029258
- ant-1.3: (RNAi) WBPaper00029258
- knl-3: (RNAi) WBPaper00006395; (RNAi) WBPaper00029258
- myrf-1: (RNAi) WBPaper00004651
- rpc-1: (RNAi) WBPaper00024497
- tbcd-1: (RNAi) WBPaper00004651; (RNAi) WBPaper00006395
- ify-1: (RNAi) WBPaper00029258
- idha-1 (putative isocitrate dehydrogenase): (RNAi) WBPaper00006395
- F53E2.2: (RNAi) WBPaper00024497
- aex-6: (RNAi) WBPaper00024497
- elb-1: (RNAi) WBPaper00029258; (RNAi) WBPaper00026616
- lin-9: (RNAi) WBPaper00006395
- D1069.3: (RNAi) WBPaper00006395
- lin-29: (allele) WBPaper00001396; (allele) WB:WBVar00089529; (RNAi) WBPaper00005654; 3 more
- srw-33: (RNAi) WBPaper00025054
- sftb-2: (RNAi) WBPaper00029258
- ceh-86: (RNAi) WBPaper00029258
- vps-28: (RNAi) WBPaper00026641
- cyh-1: (RNAi) WBPaper00006395
- pap-1: (RNAi) WBPaper00029258
- T24H7.8: (RNAi) WBPaper00029258
- gld-2: (RNAi) WBPaper00029258
- Y38E10A.3 (Intraflagellar transport protein 81 homolog): (RNAi) WBPaper00029258
- stip-1: (RNAi) WBPaper00029258
- bop-1: (RNAi) WBPaper00024497
- rbm-28: (RNAi) WBPaper00037676
- aspm-1 (Calponin-homology (CH) domain-containing protein): (RNAi) WBPaper00005599; (RNAi) WBPaper00006395
- cog-1: (allele) WBPaper00005610; (allele) WBPaper00030973
- zyg-9: (RNAi) WBPaper00005654
- Y77E11A.7: (RNAi) WBPaper00024497
- uaf-1: (allele) WBPaper00035439; (RNAi) WBPaper00024497; (RNAi) WBPaper00029258
- ndk-1: (RNAi) WBPaper00006395; (RNAi) WBPaper00029258; (RNAi) WBPaper00043986
- ekl-6: (RNAi) WBPaper00005654; (RNAi) WBPaper00006395
- R06C1.15: (allele) WBPaper00032090
- ego-2: (RNAi) WBPaper00024497
- lin-11 (Protein lin-11): (allele) WBPaper00041660
- eif-2Bdelta: (RNAi) WBPaper00005599
- idhg-1 (Isocitrate dehydrogenase): (RNAi) WBPaper00004651
- usp-5: (RNAi) WBPaper00006395
- kin-19: (RNAi) WBPaper00037838
- lin-53: (allele) WB:WBVar00090692; (RNAi) WBPaper00004402; (RNAi) WBPaper00024497
- T26A8.4 (C3H1-type domain-containing protein): (RNAi) WBPaper00006395
- smp-1: (RNAi) WBPaper00025240
- stu-14: (allele) WBPaper00003120
- lpd-7: (RNAi) WBPaper00024497
- cle-1: (RNAi) WBPaper00024497
- rpl-37.2: (RNAi) WBPaper00029258
- cir-1: (RNAi) WBPaper00024497; (RNAi) WBPaper00029258; (RNAi) WBPaper00036278
- mep-1: (RNAi) WBPaper00006395
- sacy-1: (RNAi) WBPaper00031057
- T21B10.3 (Edg1 TPR repeats region domain-containing protein): (RNAi) WBPaper00006395
- cec-2: (RNAi) WBPaper00006395
- mab-4: (allele) WB:WBVar00143861
- his-58: (RNAi) WBPaper00006395
- ZK262.8: (RNAi) WBPaper00006395
- rhgf-3: (RNAi) WBPaper00006395
- C16A3.6: (RNAi) WBPaper00024497
- nol-16: (RNAi) WBPaper00024497; (RNAi) WBPaper00029258
- ints-4: (RNAi) WBPaper00024497
- ifb-1: (RNAi) WBPaper00006395
- R144.11: (RNAi) WBPaper00029258
- pfd-3: (RNAi) WBPaper00006395
- dpl-1 (Transcription factor dpl-1): (RNAi) WBPaper00025054
- par-3: (RNAi) WBPaper00005654
- pafo-1: (RNAi) WBPaper00024497
- mig-14: (allele) WBPaper00002870; (allele) WBPaper00004408
- unc-37: (allele) WBPaper00030973; (allele) WBPaper00036225; (RNAi) WBPaper00029258
- unc-61: (allele) WB:WBVar00143048; (RNAi) WBPaper00025054; (RNAi) WBPaper00004453
- ard-1: (RNAi) WBPaper00006395
- gadr-4: (RNAi) WBPaper00006395
- Y87G2A.1: (RNAi) WBPaper00006395; (RNAi) WBPaper00024497; (RNAi) WBPaper00029258
- gip-2: (RNAi) WBPaper00029258
- eif-2Bepsilon: (RNAi) WBPaper00024497
- lipt-1: (RNAi) WBPaper00029258
- him-4: (RNAi) WBPaper00006395
- lsy-12: (allele) WBPaper00030973; (RNAi) WBPaper00004651; (RNAi) WBPaper00006395
- vab-23: (RNAi) WBPaper00005654; (RNAi) WBPaper00006395; (RNAi) WBPaper00035263
- F22D6.16: (RNAi) WBPaper00029258
- fbxb-41: (RNAi) WBPaper00029258
- wbp-4: (RNAi) WBPaper00029258
- apc-2: (RNAi) WBPaper00006395
- mrps-18B: (RNAi) WBPaper00029258
- K12H4.5: (RNAi) WBPaper00029258
- Y23H5B.5: (RNAi) WBPaper00024497
- dsh-2: (RNAi) WBPaper00006395
- rab-10: (RNAi) WBPaper00029258
- dcp-66: (RNAi) WBPaper00004402; (RNAi) WBPaper00024497
- bcc-1: (allele) WB:WBVar00252421
- rsr-2: (RNAi) WBPaper00029258
- bcas-2: (RNAi) WBPaper00029258
- ZK262.9: (RNAi) WBPaper00006395
- abi-1: (RNAi) WBPaper00006395; (RNAi) WBPaper00029258
- Y71H2B.12: (RNAi) WBPaper00029258
- rpap-2: (RNAi) WBPaper00005654; (RNAi) WBPaper00006395
- xpd-1: (RNAi) WBPaper00024497; (RNAi) WBPaper00031057
- cdk-4: (RNAi) WBPaper00003752; (RNAi) WBPaper00006395
- mtr-4: (RNAi) WBPaper00029258
- pfd-1: (RNAi) WBPaper00006395
- lin-26: (allele) WBPaper00004408
- lin-12: (allele) WBPaper00001423; (allele) WBPaper00001778; (allele) WBPaper00048649; 1 more
- K10D2.5: (allele) WBPaper00039858
- F10E9.5: (RNAi) WBPaper00006395
- vgln-1 (K Homology domain-containing protein): (RNAi) WBPaper00006395
- lin-17: (allele) WBPaper00024693
- T01H3.11: (RNAi) WBPaper00029258
- let-413: (RNAi) WBPaper00005654
- kin-4: (allele) WB:WBVar00250068; (allele) WB:WBVar02149896
- pbrm-1: (allele) WB:WBVar00249463; (RNAi) WBPaper00004402
- K04C2.2: (RNAi) WBPaper00006395
- lin-66: (RNAi) WBPaper00029258
- nemp-1: (RNAi) WBPaper00006395
- inx-13: (RNAi) WBPaper00029258
- smg-6: (allele) WB:WBVar00241415; (allele) WB:WBVar00241424
- hda-1: (allele) WBPaper00043890; (RNAi) WBPaper00024497; (RNAi) WBPaper00043890
- W10C8.17: (RNAi) WBPaper00024497; (RNAi) WBPaper00005116
- unc-62: (RNAi) WBPaper00024497
- hlh-29: (RNAi) WBPaper00029063
- ccf-1: (RNAi) WBPaper00026675
- Y51H7BR.8: (RNAi) WBPaper00006395
- mdt-19: (RNAi) WBPaper00029258
- gex-3: (allele) WBPaper00032090; (RNAi) WBPaper00006395
- oac-46: (RNAi) WBPaper00006395
- end-1: (RNAi) WBPaper00029258
- yap-1: (allele) WB:WBVar00250409; (RNAi) WBPaper00006395
- tcer-1: (RNAi) WBPaper00029258
- ekl-4: (RNAi) WBPaper00029258
- mdf-1: (RNAi) WBPaper00006395; (RNAi) WBPaper00025054
- rib-1: (allele) WBPaper00029050
- snpc-1.1: (RNAi) WBPaper00029258
- act-4: (RNAi) WBPaper00024320
- elk-2: (RNAi) WBPaper00006395
- fkh-6: (RNAi) WBPaper00005654
- gen-1: (RNAi) WBPaper00029258
- hsf-1: (RNAi) WBPaper00006395
- txdc-9 (Thioredoxin domain-containing protein 9): (RNAi) WBPaper00006395; (RNAi) WBPaper00024497
- mek-2: (RNAi) WBPaper00029258
- smg-1: (allele) WBPaper00032237; (allele) WB:WBVar00143847; (allele) WB:WBVar00241498; 1 more
- bicd-1: (RNAi) WBPaper00006395
- skr-18 (Skp1-related protein): (RNAi) WBPaper00006395
- his-18: (RNAi) WBPaper00006395
- K07C5.11: (RNAi) WBPaper00024497
- mrpl-23: (RNAi) WBPaper00029258
- pigv-1: (RNAi) WBPaper00029258
- dss-1: (allele) WBPaper00031869
- T08B2.11: (RNAi) WBPaper00005654; (RNAi) WBPaper00006395
- tpst-1 (Protein-tyrosine sulfotransferase A): (RNAi) WBPaper00006395
- sams-4: (RNAi) WBPaper00006395
- sco-1: (RNAi) WBPaper00029258
- lin-23: (RNAi) WBPaper00006395
- egl-43: (RNAi) WBPaper00005654; (RNAi) WBPaper00006395; (RNAi) WBPaper00030769
- rpl-23A.1: (RNAi) WBPaper00029258
- ebax-1 (SWIM-type domain-containing protein): (RNAi) WBPaper00029258
- rps-23: (RNAi) WBPaper00005654
- C46H11.6 (PDZ domain-containing protein): (RNAi) WBPaper00006395
- dpy-22: (RNAi) WBPaper00006395; (RNAi) WBPaper00024228
- mdt-17: (RNAi) WBPaper00005654; (RNAi) WBPaper00006395
- T28D6.6: (RNAi) WBPaper00029258
- goa-1: (allele) WBPaper00062031; (RNAi) WBPaper00004402; (RNAi) WBPaper00006395
- rpl-5: (RNAi) WBPaper00005654
- tra-2: (RNAi) WBPaper00005654; (RNAi) WBPaper00006395
- dyrb-1: (allele) WB:WBVar00251494
- C03D6.1: (RNAi) WBPaper00006395
- pdcd-2: (RNAi) WBPaper00006395
- ect-2: (RNAi) WBPaper00005654
- uaf-2: (RNAi) WBPaper00005654
- wve-1: (allele) WBPaper00032090; (RNAi) WBPaper00006395; (RNAi) WBPaper00029258
- mrps-9: (RNAi) WBPaper00029258
- cyc-1: (RNAi) WBPaper00024497
- pry-1: (RNAi) WBPaper00029258
- cki-1: (RNAi) WBPaper00029258
- eif-3.E: (RNAi) WBPaper00004402; (RNAi) WBPaper00024497
- isy-1 (Protein isy-1): (RNAi) WBPaper00029258
- Y44F5A.1: (RNAi) WBPaper00006395
- W09C5.1: (RNAi) WBPaper00024497
- sop-2 (Polycomb protein sop-2;SAM domain-containing protein): (RNAi) WBPaper00005924
- hrpr-1: (RNAi) WBPaper00024497
- sel-8: (RNAi) WBPaper00004120; (RNAi) WBPaper00004207; (RNAi) WBPaper00006395
- Y111B2A.35: (RNAi) WBPaper00031057
- ent-1: (RNAi) WBPaper00024337
- cdt-1: (RNAi) WBPaper00024497; (RNAi) WBPaper00029258
- rtfo-1 (RNA polymerase-associated protein RTF1 homolog): (RNAi) WBPaper00029258
- rpb-11: (RNAi) WBPaper00006395; (RNAi) WBPaper00029258; (RNAi) WBPaper00031019
- C48B6.2: (RNAi) WBPaper00024497; (RNAi) WBPaper00029258
- blmp-1: (allele) WB:WBVar00249587; (RNAi) WBPaper00006395; (RNAi) WBPaper00029258
- rsl-24D1: (RNAi) WBPaper00006395
- mlt-2: (RNAi) WBPaper00029258
- tbb-2: (RNAi) WBPaper00032033; (RNAi) WBPaper00036429
- T28D6.5: (RNAi) WBPaper00029258
- skr-1: (RNAi) WBPaper00006395; (RNAi) WBPaper00024497; (RNAi) WBPaper00029258
